# MP_ABNORMAL_EFFECTOR_T_CELL_NUMBER

Organism: Mus musculus
Source: MSigDB 2026.2.Mm, Mammalian Phenotype Ontology

anomaly in the number of differentiated T cells which have the ability to traffic to peripheral tissues and are capable of mounting a specific immune response

Members (221):
Vtcn1, Cd38, Entpd7, Nudcd3, Vsig4, Gmds, Gimap5, Ifng, Rag2, Nkg7, Ltbr, Nhej1, Pnp, Rinl, Ubd, Pdgfc, Ackr4, Arhgef1, Trex1, Tmprss6, Stk26, Lmbr1l, Siglech, Duoxa2, Rasgrp3,
Clpp, Il4ra, Batf, Unc93b1, Card11, Elf4, Il25, Pcsk1, Fbxl3, Cog6, Rnf128, B2m, Klk10, Bahd1, Gimap6, Kdelr1, Rc3h1, Jak3, Tgfb1, Txnip, 1700016L21Rik, Pdcd1, Cd1d1, Cd274, Adrb3,
Nfkb1, Id2, Cd247, Slc1a5, Zbtb16, Il13, Nfatc2ip, Serpinb9, Zc3h12d, Tmem126a, Il9r, Polb, Prdx1, Reg3g, Hmgb1, Tnfsf12, Tmem127, Nup210, Ube3c, Il2, Mpp1, Zranb1, Mir155, Cox14, Tppp3,
Hhat, Il17rb, Tap1, Copa, Marchf6, Dcaf12, Dcaf15, Arpc1b, Cxcr2, Scarf1, Obox7, Dusp14, Pip4k2c, Il17ra, Col10a1, Pstpip1, Tnip1, Nub1, Tbx21, Col7a1, Sik3, Pik3r1, Apoe, Tox, Prss57,
Adcyap1, Abcg5, Irak3, Spns2, Dph6, Ncf2, Gda, Clock, Nrde2, Ebi3, Cpm, Gpr83, Cobl, Pdia6, Ier3, Mfng, Atad2b, Babam1, Il2rb, Nfil3, Lig4, Chd7, 3425401B19Rik, Bcl6, Cd5,
Stat1, Traj18, Itgb2, Spred1, Irf1, Atf2, Klhl6, Pcsk9, Mettl5, Abcg8, Tmem150b, Hbs1l, Vps13a, Tnfsf15, Mmp9, Stat6, Nlrp3, Pld4, Arb2a, Ppp3cb, Hcar1, Id3, Ydjc, Krt1, Pip4p1,
Rasal3, Tgfa, Pax5, Lgals9, Dele1, Sox8, Lcp2, Cxcl16, Xrcc5, Psmb11, Tmem60, Lyst, Fyn, Ccr5, Tlr7, Vav1, Il15, Prkab1, Arid5a, Slc6a4, Sms, Mettl6, Pik3cd, Zfp683, Rhoh,
Pepd, Krtap8-1, Ikbkb, Fam3a, Hcfc2, Bach2, Prkcq, Cnpy2, Socs1, Pdgfra, Relb, Nipsnap3a, Chi3l1, Il15ra, Prkdc, Ptprc, Stim1, Il13ra1, Rhobtb1, Bsg, Tle4, Fbxo7, Tbk1, Zfp616, Map3k14,
Churc1, Sh2d1a, Kmt2e, Dclre1c, Lat, Mbd2, Itk, Themis, Zfp335, Flt3, Tap2, Prss54, Ptpn13, Trim9, Ccr4, Fnip1, Il17b, Tnfaip3, Ndfip1, Itfg2, Sesn1

Exact source: MP:0013762
